Gene list: vitamin B6 biosynthetic process (GO:0042819)
Species: Saccharomyces cerevisiae
Database: YeastEnrichr library GO Biological Process 2018
Set type: genes annotated to a Gene Ontology biological process

Genes (9):
SNO3, SNO2, SNZ3, RKI1, BUD16, BUD17, SNZ1, SNO1, SNZ2
